neutrophil mediated immunity
Xenopus laevis, Gene Ontology annotations

Any process involved in the carrying out of an immune response by a neutrophil.

Identifier: GO:0002446
Parent terms: is a myeloid leukocyte mediated immunity
Aspect: biological process
Evidence codes: ISS sequence or structural similarity

Genes annotated directly (1):
- jagn1.L (jagunal homolog 1 L homeolog): acts upstream of or within, ISS
